Organism: Rattus norvegicus
Source: Rat Genome Database disease ontology annotations
Evidence codes: ISO sequence orthology

Genes annotated directly (1):
- Rnf170 (ring finger protein 170): ISO from OMIM; ISO from ClinVar PMID:18414213

Disease: autosomal dominant sensory ataxia 1
A hereditary ataxia characterized by gait difficulty and instability especially in dark conditions resulting from sensory loss in the extremities and without cerebellar involvement that has material basis in heterozygous mutations in the RNF170 gene on chromosome 8.
Identifier: DOID:0111170
Synonyms: ADSA; SNAX1
Parent terms: is a autosomal dominant disease; is a hereditary ataxia
